Organism: Homo sapiens
Source: Gene Ontology annotations
Aspect: biological process
Evidence codes: IEA electronic annotation; ISS sequence or structural similarity

Genes annotated directly (2):
- OXTR (oxytocin receptor): involved in, ISS; IEA
- PTEN (phosphatase and tensin homolog): involved in, ISS PMID:16675393

Genes annotated directly: involved in, IEA (6):
- AVP (arginine vasopressin)
- AVPR1A (arginine vasopressin receptor 1A)
- HCN1 (hyperpolarization activated cyclic nucleotide gated potassium channel 1)
- MBD2 (methyl-CpG binding domain protein 2)
- OPRK1 (opioid receptor kappa 1)
- OXT (oxytocin/neurophysin I prepropeptide)

GO term: maternal behavior
Female behaviors associated with the care and rearing of offspring.
Identifier: GO:0042711
Synonyms: maternal behaviour
Parent terms: is a parental behavior
